spondylarthritis
Homo sapiens, Harmonizome dataset GAD Gene-Disease Associations

Set type: disease
Association: gene-disease associations curated from genetic association studies
Measurement: genetic association by data aggregation from genome-wide association and other genetic association studies

Genes (7):
NOD2, HLA-C, HLA-DRB1, HLA-DQA1, HLA-B, HLA-A, SFTPA2
